microRNA set: Defb30
Species: Mus musculus
Database: miEAA, miRTarBase mature

microRNAs (2):
- mmu-miR-362-5p
- mmu-miR-466l-3p
